# LKB1 (serine/threonine kinase 11)

Organism: Homo sapiens
Source: KEA3, NetworKIN library
Content: substrates predicted by NetworKIN

Predicted substrates (249):
ABI1, ACACA, ACLY, ADGRL3, ADRM1, AGAP2, AKAP12, AMPD2, ANAPC1, ANAPC7, ANLN, APC, ARAF, ARHGAP17, ARID3A, ARID4B, ATAD2, ATF1, ATF2, ATXN2, AURKA, BAIAP2, BAZ2B, BCL2, BCL2L2,
BHLHE41, BX276089.2, CALD1, CAMK1, CAMK2B, CAMK2D, CCNE1, CCNE2, CD2AP, CDC25A, CDCA8, CDH1, CDK13, CDK2, CEBPB, CKB, CKM, CLIP1, CNOT2, CREB1, CRHR1, CRTC2, CSNK1D, CSNK1E, CSNK2A1,
CSTB, CTNNB1, CTNND1, CTNND2, CTTN, DAB2, DCX, DDIT4L, DES, DKC1, DMD, DMWD, DNAJC6, DNTT, DRG1, DYNC1I1, E4F1, EDC4, EDNRA, EEA1, EIF2AK2, EIF4B, EIF4EBP1, EIF4EBP2, EIF4G3,
EIF5B, EP300, EPB41L1, EPHA2, EPHA5, EPN1, EPS15, ERCC6, EWSR1, EXO1, FANCI, FLT1, FOSL1, FOXC2, FOXO1, FOXO3, FOXO4, FSHR, GAD1, GGA1, GPKOW, GPRC5B, GRIA1, GRIN2B, GRK2,
GRM7, GTF2F1, GTSE1, GYS1, HDAC4, HDAC7, HERC1, HNRNPL, HSF1, ICAM5, ILK, INCENP, INSR, IPO4, IRS1, IRS2, ITGA8, ITGB2, ITGB4, ITGB7, KCNA4, KHDRBS1, KIF11, KIF1C, KIF5B,
KIRREL1, KIT, KMT2A, KSR2, LATS2, LIG3, LMNA, MAFA, MAP1B, MAP2, MAP3K11, MAP3K5, MAP3K7, MAP4, MAPK1, MAPK3, MARK1, MAST3, MCM2, MDM4, MECOM, MED1, MELK, MMP2, MRE11,
MRTFA, MTAP, MTDH, MTOR, MYCN, MYO18A, NCOR1, NCOR2, NEDD4L, NF1, NFATC2, NOS3, NRBP1, NUAK1, NUP214, PALM2AKAP2, PARK7, PAWR, PDE3A, PDX1, PIK3C3, PIP5K1C, PKD2, PKN2, PLEC,
POLA1, POLR2A, PPARGC1A, PRDM2, PRKAA2, PRKACA, PRKACG, PRKAR1A, PRKCA, PRKCG, PRKCI, PRKD1, PRKDC, PRLR, PRP4K, PSMD1, PSMD4, PSMF1, PTEN, RAF1, RALGAPA2, RALGAPB, RBBP5, RBBP6, RBMS1,
RICTOR, RPS6KA3, RPS6KA4, RPS6KA5, RPS6KA6, RPS6KB1, RPTOR, RSF1, SAFB2, SGO1, SGTA, SIK1, SIK2, SIRT1, SLC12A1, SLC12A2, SLC2A4, SLK, SNRK, SP1, SPAG9, STK11, STK3, STX7, SUPT6H,
SYN1, SYN2, TAOK1, TERF1, TERF2IP, TJP1, TNFAIP6, TNIK, TNIP1, TNNI3, TOPBP1, TP53, TP53BP1, TP53RK, TST, TUBA4A, VRK2, WWP2, YES1, YWHAZ, ZBTB7A, ZHX1, ZNF148, ZYX
